# RENAL FUNCTION-RELATED TRAITS (SCR)

Organism: Homo sapiens
Source: Enrichr library GWAS Catalog 2025
Set type: genes mapped to variants associated with a trait
Resource: https://www.ebi.ac.uk/gwas

Genes (10):
- ALDH2 (aldehyde dehydrogenase 2 family member)
- BCAS3 (BCAS3 microtubule associated cell migration factor)
- DCDC1 (doublecortin domain containing 1)
- HLA-C (major histocompatibility complex, class I, C)
- MPPED2 (metallophosphoesterase domain containing 2)
- RGS14 (regulator of G protein signaling 14)
- SHROOM3 (shroom family member 3)
- UMOD (uromodulin)
- UNCX (UNC homeobox)
- WDR72 (WD repeat domain 72)
